regulation of myoblast proliferation
Gallus gallus, Gene Ontology annotations

Any process that modulates the frequency, rate or extent of myoblast proliferation.

Identifier: GO:2000291
Parent terms: is a regulation of cell population proliferation
Regulates: regulates myoblast proliferation
Child terms with annotated genes: regulation of cardiac muscle myoblast proliferation (3); positive regulation of myoblast proliferation (6); negative regulation of myoblast proliferation (1)
Aspect: biological process
Evidence codes: IEA electronic annotation

Genes annotated directly (2):
- BBS5 (Bardet-Biedl syndrome 5): involved in, IEA
- ZNF609 (zinc finger protein 609): involved in, IEA

Further genes annotated to more specific terms (7):
- ANKRD1 (ankyrin repeat domain 1)
- ATF2 (activating transcription factor 2)
- GATA6 (GATA binding protein 6)
- MEGF10 (multiple EGF like domains 10)
- MEIS2 (Meis homeobox 2)
- MSTN (myostatin)
- PITX2 (paired like homeodomain 2)
